microRNA set: LRRC8B
Species: Homo sapiens
Database: miEAA, miRTarBase mature

microRNAs (34):
- hsa-miR-1-3p
- hsa-miR-1304-3p
- hsa-miR-1306-5p
- hsa-miR-1307-3p
- hsa-miR-204-3p
- hsa-miR-30a-5p
- hsa-miR-30b-5p
- hsa-miR-30c-5p
- hsa-miR-30d-5p
- hsa-miR-30e-5p
- hsa-miR-3153
- hsa-miR-320e
- hsa-miR-3529-3p
- hsa-miR-423-3p
- hsa-miR-4284
- hsa-miR-4292
- hsa-miR-4308
- hsa-miR-4638-5p
- hsa-miR-4646-5p
- hsa-miR-4668-5p
- hsa-miR-4772-3p
- hsa-miR-4778-3p
- hsa-miR-498-5p
- hsa-miR-548ao-5p
- hsa-miR-548ax
- hsa-miR-578
- hsa-miR-643
- hsa-miR-6733-5p
- hsa-miR-6739-5p
- hsa-miR-6741-3p
- hsa-miR-6791-5p
- hsa-miR-6890-3p
- hsa-miR-7113-3p
- hsa-miR-889-3p
